Kinase: CDC7 (cell division cycle 7)
Organism: Homo sapiens
Source: KEA3, STRING.bind library
Content: physical partners from STRING

Interacting proteins (41):
- MCM10 (minichromosome maintenance 10 replication initiation factor)
- MCM8 (minichromosome maintenance 8 homologous recombination repair factor)
- MCM2 (minichromosome maintenance complex component 2)
- ORC5 (origin recognition complex subunit 5)
- CDK15 (cyclin dependent kinase 15)
- CDK14 (cyclin dependent kinase 14)
- ORC3 (origin recognition complex subunit 3)
- MCM4 (minichromosome maintenance complex component 4)
- RPA3 (replication protein A3)
- MCM6 (minichromosome maintenance complex component 6)
- CLSPN (claspin)
- ORC1 (origin recognition complex subunit 1)
- MCM7 (minichromosome maintenance complex component 7)
- CDK18 (cyclin dependent kinase 18)
- CDK3 (cyclin dependent kinase 3)
- TEN1-CDK3 (TEN1-CDK3 readthrough (NMD candidate))
- MCMDC2 (minichromosome maintenance domain containing 2)
- CDK2 (cyclin dependent kinase 2)
- CDT1 (chromatin licensing and DNA replication factor 1)
- CDC6 (cell division cycle 6)
- ORC4 (origin recognition complex subunit 4)
- SMAD3 (SMAD family member 3)
- ORC2 (origin recognition complex subunit 2)
- RPA1 (replication protein A1)
- STN1 (STN1 subunit of CST complex)
- DBF4 (DBF4-CDC7 kinase regulatory subunit)
- MCM9 (minichromosome maintenance 9 homologous recombination repair factor)
- DBF4B (DBF4B-CDC7 kinase regulatory subunit)
- CDK1 (cyclin dependent kinase 1)
- CDK17 (cyclin dependent kinase 17)
- CDK6 (cyclin dependent kinase 6)
- XPO1 (exportin 1)
- CDK4 (cyclin dependent kinase 4)
- IFT122 (intraflagellar transport 122)
- CDC45 (cell division cycle 45)
- ORC6 (origin recognition complex subunit 6)
- RPA4 (replication protein A4)
- RPA2 (replication protein A2)
- MCM3 (minichromosome maintenance complex component 3)
- CDK16 (cyclin dependent kinase 16)
- MCM5 (minichromosome maintenance complex component 5)
